Organism: Saccharomyces cerevisiae S288C
Source: Gene Ontology annotations
Aspect: biological process
Evidence codes: IBA biological aspect of ancestor; IEA electronic annotation

Genes annotated directly (5):
- ENA2 (Na(+)-exporting P-type ATPase ENA2): involved in, IBA
- VMA7 (H(+)-transporting V1 sector ATPase subunit F): involved in, IEA
- ENA1 (Na(+)/Li(+)-exporting P-type ATPase ENA1): involved in, IBA
- FSF1 (Fsf1p): involved in, IEA
- ENA5 (putative Na(+)-exporting P-type ATPase ENA5): involved in, IBA

Further genes annotated to more specific terms (166):
AI2, AI3, AI4, AI5_ALPHA, ALR1, ALR2, ATM1, ATP1, ATP18, ATP2, ATP20, ATP3, ATP4, ATP6, ATP7, ATP8, ATX2, BPT1, BXI1, CCC1, CCC2, CCH1, COB, COR1, COT1,
COX1, COX12, COX13, COX2, COX3, COX4, COX5A, COX5B, COX6, COX7, COX8, COX9, CSC1, CSG2, CTR1, CTR2, CTR3, CYT1, ECM27, FET3, FET4, FET5, FEX1, FEX2, FTH1,
FTR1, GAL2, GDT1, GEF1, GEX2, GMC1, HXT1, HXT10, HXT11, HXT13, HXT14, HXT15, HXT16, HXT17, HXT2, HXT3, HXT4, HXT5, HXT6, HXT7, HXT8, HXT9, JEN1, KCH1, KHA1,
MAL11, MAL31, MDM38, MFM1, MID1, MME1, MMT1, MMT2, MNR2, MPH2, MPH3, MRS2, MRS3, MRS4, MRX19, MSC2, NHA1, NHX1, OLI1, PCA1, PFK1, PFK2, PHM7, PHO84, PHO89,
PIC2, PMA1, PMA2, PMC1, PMR1, POR1, POR2, PRM6, PUG1, QCR10, QCR2, QCR6, QCR7, QCR8, QCR9, QDR2, RGT2, RIP1, RSN1, SIA1, SMF1, SMF2, SMF3, SNF3, SPO75,
STL1, STV1, SUL1, SUL2, TIM11, TIS11, TOK1, TRK1, TRK2, VCX1, VHC1, VMA1, VMA10, VMA11, VMA13, VMA16, VMA2, VMA3, VMA4, VMA5, VMA6, VMA8, VMA9, VNX1, VOA1,
VPH1, YCF1, YCR023C, YCX1, YDL199C, YKE4, YLH47, YOR1, YPK9, YPR170W-B, YVC1, ZRC1, ZRG17, ZRT1, ZRT2, ZRT3

GO term: monoatomic ion transmembrane transport
A process in which a monoatomic ion is transported across a membrane. Monatomic ions (also called simple ions) are ions consisting of exactly one atom.
Identifier: GO:0034220
Synonyms: ion membrane transport; transmembrane ion transport
Parent terms: is a monoatomic ion transport; is a transmembrane transport
Child terms with annotated genes: monoatomic cation transmembrane transport (162); monoatomic anion transmembrane transport (9)
